# 17304115-Figure4

Organism: Homo sapiens
Source: Harmonizome dataset GeneSigDB Published Gene Signatures
Set type: PubMedID
Association: gene-PubMedID associations by PubMedID of publication reporting gene signature
Measurement: association by data aggregation

Genes (15):
ATF2, BCL2L1, BLMH, CDK7, CDKN1A, CYP21A2, ETF1, HMOX1, HSPA1A, MAPK4, MGST1, PTMA, STIP1, TCP1, VIM

Study: PMID:17304115
Link: http://genesigdb.org/genesigdb/signaturedetail.jsp?signatureId=17304115-Figure4
